Organism: Homo sapiens
Source: MSigDB 2026.2.Hs, Human Phenotype Ontology

Members (11):
BNC2, CDC42BPB, CLCN3, EMILIN1, FGF13, FH, MYL9, PI4KA, PIGA, TBCK, ZBTB18

Gene list: HP_FETAL_PYELECTASIS
Fetal pyelectasis. Mild pyelectasis is defined as a hypoechoic spherical or elliptical space within the renal pelvis that measures at least 5mm and not more than 10 mm. The measurement is taken on a transverse section through the fetal renal pelvis using the maximum anterior-to-posterior measurement. [https://orcid.org/0000-0002-0736-9199, PMID:16100637]
Exact source: HP:0010945
